# regulation of G2/M transition of mitotic cell cycle (GO:0010389)

Organism: Drosophila melanogaster
Source: FlyEnrichr library GO Biological Process 2018
Set type: genes annotated to a Gene Ontology biological process

Genes (16):
Aven, Cdk2, kay, Mfap1, Myb, p115, PEK, Prp38, puc, RecQ4, Rint1, Sap30, stg, twe, Xpd, Z600
